Organism: Homo sapiens
Source: Harmonizome dataset KEA Substrates of Kinases
Set type: kinase
Association: substrate-kinase associations from low-throughput or high-throughput phosphoproteomics data
Measurement: association by data aggregation

Genes (3):
- MET (MET proto-oncogene, receptor tyrosine kinase)
- PDGFRB (platelet derived growth factor receptor beta)
- RET (ret proto-oncogene)

Set: PTPRJ
protein tyrosine phosphatase, receptor type, J. The protein encoded by this gene is a member of the protein tyrosine phosphatase (PTP) family. PTPs are known to be signaling molecules that regulate a variety of cellular processes, including cell growth, differentiation, mitotic cycle, and oncogenic transformation. This PTP possesses an extracellular region containing five fibronectin type III repeats, a single transmembrane region, and a single intracytoplasmic catalytic domain, and thus represents a receptor-type PTP. This protein is present in all hematopoietic lineages, and was shown to negatively regulate T cell receptor signaling possibly through interfering with the phosphorylation of Phospholipase C Gamma 1 and Linker for Activation of T Cells. This protein can also dephosphorylate the PDGF beta receptor, and may be involved in UV-induced signal transduction. Multiple transcript variants encoding different isoforms have been found for this gene. [provided by RefSeq, Jul 2008] (NCBI Entrez Gene Database, 5795)
Link: http://www.ncbi.nlm.nih.gov/gene/5795
